Phenotype: chemical compound accumulation: increased (chorismate(2-))
Species: Saccharomyces cerevisiae S288C
Database: Saccharomyces Genome Database phenotype annotations
Parent terms: is a chemical compound accumulation: increased

Genes whose perturbation gives this phenotype (1):
- BNA2 (dioxygenase BNA2): overexpression, classical genetics, dramatic increase in chorismate, a metabolite of the shikimate and aromatic amino acid biosynthesis  PMID:32493904
